Organism: Canis lupus familiaris
Source: Gene Ontology annotations
Aspect: cellular component
Evidence codes: IEA electronic annotation; ISS sequence or structural similarity

Genes annotated directly (2):
- PRKCD (protein kinase C delta): located in, IEA; ISS
- TLR9 (toll like receptor 9): located in, IEA; ISS

Genes annotated directly: located in, IEA (5):
RAP2A, RASEF, RUFY4, SMPD1, TPCN1

Further genes annotated to more specific terms (2):
TPCN2, ABCB6

GO term: endolysosome
An transient hybrid organelle formed by fusion of a late endosome with a lysosome, and in which active degradation takes place.
Identifier: GO:0036019
Parent terms: is a lysosome; is a endosome
Child terms with annotated genes: endolysosome membrane (2)
